microRNA set: positive regulation of metanephric DCT cell differentiation (GO:2000594)
Species: Homo sapiens
Database: miEAA, GO Annotations indirect mature

microRNAs (38):
- hsa-miR-100-3p
- hsa-miR-1180-5p
- hsa-miR-1207-5p
- hsa-miR-1237-5p
- hsa-miR-1252-5p
- hsa-miR-1321
- hsa-miR-146b-5p
- hsa-miR-199a-5p
- hsa-miR-199b-5p
- hsa-miR-2277-5p
- hsa-miR-3148
- hsa-miR-3184-5p
- hsa-miR-3200-5p
- hsa-miR-345-5p
- hsa-miR-423-5p
- hsa-miR-4270
- hsa-miR-4441
- hsa-miR-4488
- hsa-miR-4649-5p
- hsa-miR-4688
- hsa-miR-4697-5p
- hsa-miR-4739
- hsa-miR-4756-5p
- hsa-miR-4763-3p
- hsa-miR-486-3p
- hsa-miR-5090
- hsa-miR-570-3p
- hsa-miR-6721-5p
- hsa-miR-6729-5p
- hsa-miR-6743-5p
- hsa-miR-6754-5p
- hsa-miR-6775-5p
- hsa-miR-6805-5p
- hsa-miR-7106-5p
- hsa-miR-7114-3p
- hsa-miR-744-5p
- hsa-miR-766-5p
- hsa-miR-8068
